# intellectual developmental disorder, autosomal recessive 64

Organism: Homo sapiens
Source: GenCC gene-disease validity submissions

Genes (1):
- LINGO1 (leucine rich repeat and Ig domain containing 1): limited (autosomal recessive, Ambry Genetics); limited (unknown, Labcorp Genetics (formerly Invitae)) PMID:15895088 PMID:27457812; moderate (autosomal recessive, PanelApp Australia) PMID:31668702; strong (autosomal recessive, G2P) PMID:28837161

Identifier: MONDO:0020846
